# oxanine DNA N-glycosylase activity

Organism: Candidozyma auris
Source: Gene Ontology annotations
Aspect: molecular function
Evidence codes: IEA electronic annotation

DNA N-glycosylase activity acting on deaminated guanine where the resulting base (oxanine) is generated by NO- or HNO2-induced nitrosative deamination.

Genes annotated directly (1):
- B9J08_002385: enables, IEA

Identifier: GO:0097509
Parent terms: is a deaminated base DNA N-glycosylase activity
